# negative regulation of sister chromatid segregation

Organism: Drosophila melanogaster
Source: Gene Ontology annotations
Aspect: biological process
Evidence codes: IMP mutant phenotype

Any process that stops, prevents, or reduces the frequency, rate or extent of sister chromatid segregation.

Genes annotated directly (1):
- Mps1 (Monopolar spindle 1): involved in, IMP PMID:22553353

Further genes annotated to more specific terms (11):
- Bub1 (Bub1 kinase)
- Bub3 (Bub3)
- BubR1 (Bub1-related kinase)
- Chro (Chromator)
- Mad1 (Mitotic arrest-deficient 1)
- mad2 (mad2)
- Mgtor (Megator)
- rod (rough deal)
- Spindly (spindly)
- Zw10 (Zeste-white 10)
- Zwilch (zwilch)

Identifier: GO:0033046
Parent terms: is a regulation of sister chromatid segregation; is a negative regulation of chromosome segregation; is a negative regulation of chromosome organization
Regulates: negatively regulates sister chromatid segregation
Child terms with annotated genes: negative regulation of mitotic sister chromatid segregation (12)
